Organism: Homo sapiens
Source: Harmonizome dataset HMDB Metabolites of Enzymes
Set type: metabolite
Association: protein-metabolite associations by manual literature curation
Measurement: association by literature curation

Genes (41):
ALKBH1, ALKBH2, AOC2, AOC3, CAT, CYP19A1, CYP1A1, CYP1A2, CYP1B1, CYP2A13, CYP2A6, CYP2A7, CYP2B6, CYP2C18, CYP2C19, CYP2C8, CYP2C9, CYP2D6, CYP2E1, CYP2F1, CYP2J2, CYP2S1, CYP3A4, CYP3A43, CYP3A5,
CYP3A7, CYP4B1, CYP4X1, CYP4Z1, DMGDH, EPX, KDM2A, KDM2B, KDM8, LPO, MPO, PHF8, PIPOX, PRDX6, RIOX1, SARDH

Gene list: Formaldehyde
The simplest aldehyde. (Chemical Entities of Biological Interest Ontology, CHEBI_16842)
Link: http://www.hmdb.ca/metabolites/HMDB01426
